Rousettus amplexicaudatus: curated Gene Ontology annotations
Source: UniProt-GOA
Evidence codes: ISS sequence or structural similarity

NADH dehydrogenase (ubiquinone) activity (molecular function, GO:0008137)
- MT-ND5 (NADH-ubiquinone oxidoreductase chain 5): enables, ISS

mitochondrial inner membrane (cellular component, GO:0005743)
- MT-CYB (Cytochrome b): located in, ISS
- MT-ND5: located in, ISS

mitochondrial electron transport, NADH to ubiquinone (biological process, GO:0006120)
- MT-ND5: involved in, ISS

mitochondrial respiratory chain complex I assembly (biological process, GO:0032981)
- MT-ND5: involved in, ISS
